Organism: Danio rerio
Source: Alliance of Genome Resources disease annotations
Evidence codes: IEA electronic annotation

Associated genes (2):
- ercc3 (ERCC excision repair 3, TFIIH core complex helicase subunit): implicated via orthology, IEA based on ERCC3 (Hsa)
- gtf2h5 (general transcription factor IIH subunit 5): implicated via orthology, IEA based on gtf-2H5 (Cel)

Further genes annotated to more specific terms (14):
cldn10b, ercc2, cldn10e, cldn10c, tars2, aars1, cldn10a, rnf113a, cldn10d, tars3, tars1, mplkip, gtf2e2, mars1

Disease: trichothiodystrophy
A syndrome characterized by sparse, brittle, sulfur-deficient hair that is easily broken and in more severe cases delayed development, significant intellectual disability, and recurrent infections.
Identifier: DOID:0111866
Synonyms: ichthyosiform erythroderma with hair abnormality and mental and growth retardation; PIBIDS Syndrome; Pollitt syndrome; Trichothiodystrophies; trichothiodystrophy syndrome; trichothiodystrophy syndromes
Parent terms: is a syndrome; is a Skin Abnormalities; is a Genetic Skin Diseases; is a Multiple Abnormalities
Child terms with annotated genes: HELIX syndrome (5); nonphotosensitive trichothiodystrophy (8); photosensitive trichothiodystrophy (3)
